Set: Hnf1a
Species: Mus musculus (genes given as human orthologs)
Database: Harmonizome dataset JASPAR Predicted Mouse Transcription Factor Targets 2025
Description: HNF1 homeobox A. The protein encoded by this gene is a transcription factor required for the expression of several liver-specific genes. The encoded protein functions as a homodimer and binds to the inverted palindrome 5'-GTTAATNATTAAC-3'. Defects in this gene are a cause of maturity onset diabetes of the young type 3 (MODY3) and also can result in the appearance of hepatic adenomas. Alternative splicing results in multiple transcript variants encoding different isoforms. [provided by RefSeq, Apr 2015] (NCBI Entrez Gene Database, 6927)
Link: https://ncbi.nlm.nih.gov/gene/21405
Set type: transcription factor
Association: target gene-transcription factor associations predicted using known transcription factor binding site motifs
Measurement: association by computational motif search

Genes (2500):
SYCP3, PRAMEF7, VN1R5, SPIN2B, ZNF34, PRL, ALYREF, MRGPRX1, OR8K3, OR4C15, GBP6, EIF1AY, OR2AG2, OR5P2, CDC5L, DEFA6, SSX4B, OR5B3, MSANTD5, CWC22, SPOP, KRTAP4-5, IFNA7, RBMY1D, H2AL3,
HSD3B1, OR4A16, OR8G5, KRTAP4-3, LOC107987479, SULT2A1, CSTA, MAGEA10, ZNF429, TAS2R14, OR14C36, CYP4F8, CD209, FBXW12, OR5AN1, PRSS2, POTEA, FAM9B, CD300LF, CYP3A5, SERPINA3, SERPINB9, OR10A3, GZMB, OR7G2,
MAGEB6, SENP2, RDH16, KLRB1, KLK1, H1-7, OR2H1, CES1, H2BC13, CLEC2D, OR4X2, NLRP4, NAT8, APOL3, SLCO1A2, FPR2, KLRC1, UBL4A, ZNF845, RNASE3, OR8B12, OR7E24, S100A9, CLDN34, LILRB5,
OR4D10, SEMG2, CD200R1, REG1B, TCL1B, SLFN11, CLEC4C, SH3BGRL, PM20D1, MPZ, PCNX4, ACOT1, OR5H15, HAVCR1, CES2, ZNF233, PRKD2, PCDHB5, SPATA31F1, MRNIP, SOAT2, OR8H3, AADACL4, IYD, OR10AG1,
OR10W1, TRIM6-TRIM34, CLCA4, RPLP1, OR10H2, OR5T3, CXCL10, TMEM217, KLF18, OAS1, AKR1B10, SBK3, OR5K3, OR4K15, COL11A1, RBM8A, LY6S, OR5M11, LPA, CYP4F12, NLRP9, ZNF780A, LIPF, RBM12B, CAPZA1,
OR4F17, OR5D18, OR5B12, ADAM20, AOC1, C1S, CLEC10A, ZNF561, OR2A14, ASCL4, LRIF1, TCF7L2, TRIM43B, USP50, CLSTN1, COQ2, CSRNP3, OR56A3, PCDHB4, OR8A1, HEMGN, EIF3J, HBQ1, BCO1, VN1R4,
CHIA, MERTK, OR6C1, OR4C11, SLC22A9, HBE1, UCMA, BHMT, TAGAP, COL9A1, OR5V1, KRTAP10-11, OR5T2, MICA, SLC39A8, FAM90A19, OR2T7, OR9I1, TNFSF10, FTL, PRR23B, PHF11, KRT33A, SPINK9, WDR38,
IL11RA, RBMXL1, PARVG, OR14A2, OR51Q1, IFIT1B, GOLGA8G, HRNR, POPDC3, ANTXRL, OR6C6, KRTAP3-3, ARL14, OR52R1, TFPI2, DNAJC6, CFAP95, CCBE1, CDK2AP1, GAPDH, MAPK8IP2, RETNLB, SP5, SPATS2L, CYP2A7,
CDH15, CIMAP2, BTNL9, OR7D4, DMRTA1, WFDC11, GRIA3, SPTLC3, TAC4, NANOS2, ANKEF1, ARHGAP29, GCG, AMBP, MCTS1, UBAP1, H2AC4, ANG, PPP1R17, RRP15, SFTPA2, H4C15, ABCF1, OR5K4, DMAP1,
ACSS3, MRPL40, CPAMD8, ANKRD13C, SERPINB6, PPP4R3C, CTAG1B, ARL2BP, GDAP1, ZNF185, MTERF1, OR6C75, IFT22, SKAP1, OTUB2, DEFB105B, ANKRD45, ITGB1BP2, VPS72, ST6GALNAC1, ALPK1, CLK4, OR8D1, SLC30A8, EPX,
TEX13B, LRRC31, OR2Y1, OR5AC2, ACSM2B, SLC38A1, IL1RN, KRTAP13-2, LOC124905743, SCRN2, OR5W2, ACP5, PDZD2, ATP13A4, OR10G2, PLPBP, FAM185A, THEMIS, KIF5C, CSN1S1, CHURC1, CHURC1-FNTB, RPUSD2, PNKD, SLC60A2,
SLFN12L, PRPF8, SEPSECS, NDN, LRRC37A2, SEC24D, OR4C12, OR2L13, TMEM38B, DBR1, PCDHA4, PRDX5, CCL23, GAL3ST4, ZNF724, IL17RC, ADCY10, LARP7, SPOCK3, CRISP3, CLPB, CD55, C5, SMIM40, CBR1,
CDCA7L, ARB2A, MLH3, MRPS17, OR6B3, PRSS56, MROH2A, RB1CC1, FBXO34, PPP1R2B, UNC93B1, AMBRA1, OR51I1, SPATA6L, SHOC1, EFHC2, IRGM, ZSWIM9, LCN12, VWA3A, PLOD3, IQCF1, ERGIC1, CFB, IL22RA1,
ACOT6, TREML4, ZNF582, CST9L, AGMAT, OR2T5, SFTPC, FANCA, OR4C6, DSCAM, FAM186A, UMODL1, TLK2, N4BP2L1, CSRP3, DCAF1, GMNN, TUB, ZNF207, DYNLT2B, BUD23, ZNF622, CDH17, NAIF1, HTATIP2,
HOPX, TRIM62, ITGBL1, CCL21, XK, OR52A5, C4A, RAB2A, SLC43A3, TOMM22, OR10X1, ZNF775, SPAM1, TEX13D, CKS1B, ACTRT1, PLSCR4, TMEM45A, SPACDR, KIR2DL4, NFATC3, CIMAP1C, IL5, TREML2, FCGR2C,
BLOC1S2, PPP2R1B, WDR41, RIN3, NEU4, FAM124B, TMPRSS4, GOLGB1, KRT5, PIGO, CSF2RB, HOXC10, MBOAT4, TRIP10, GMPR, IZUMO3, CREB3L4, DMTF1, DEFB132, MMP16, CD300E, SACK1F, UCHL1, ANKRD34C, CCL17,
UTP14C, COX5B, LRRTM2, CLEC7A, TPH2, SDR9C7, STX18, RSPH4A, RGS3, DDX46, WASH8P, MINDY4, SPATA32, NAF1, SLC25A21, WDR17, REXO2, OR2T35, MGST2, VBP1, TRMT13, CLEC3B, SYT16, PTPN5, PKMYT1,
PLPPR2, NID1, PNPLA7, OR10H3, LY6L, ENKUR, ENAM, CFAP45, PNMA6F, SLC9C2, ANGPT1, IL23A, GPAM, CD40, IL18RAP, HRH4, VWA5A, BTN2A2, AK9, NTNG2, MYRFL, LAMP5, CNRIP1, ADGRG4, LGALSL,
CD86, ZAP70, OR5AL1, SLC17A4, PRNP, FBXL15, MMP12, A1CF, GRM6, OR4C46, RAB43, RCAN2, OR6C70, EDARADD, ALDH1A1, TMEM140, OR10Q1, SNRPD2, ODF1, SLC39A12, PAX5, SNRPE, STAT5A, PSMA7, ACSL5,
SPATA17, OR7C2, RNF113A, ARSA, FNDC8, POU3F4, OXSM, PXDN, CCDC54, OR10P1, ZNF474, EEF1G, MAP3K19, PMCH, HIBCH, OCA2, NPPC, FABP2, A4GNT, POLI, ANKUB1, VGLL1, GABARAP, NOD1, PLAT,
LIM2, NADK, FBLN7, OR4B1, CTC1, TMEM218, FGD1, MYH7B, KCNH8, PEBP4, FGF10, CDY2A, HTR1A, NR5A2, MAPRE2, OR11H4, KNG1, GALNT18, KTN1, DDA1, PATL2, TERB2, SSBP3, SLA2, AQP4,
ZFR2, GLYAT, CPA4, GSDMC, ENDOU, GCSAM, GSTT4, ARHGEF7, SLCO6A1, SULT1C3, FAM236B, CELA3A, OTP, SSBP1, DEFB123, OR2A1, ATOSB, L1CAM, PROK1, CACNG8, CHRNB3, OR4C16, CDPF1, CHCHD4, LEPROT,
FLG2, AGAP2, FPR1, NPHP1, IRAG2, UNC79, CLEC4D, SGCZ, TP53TG5, DDX59-AS1, UGT1A7, OR2A2, CCT8L2, KCNMA1, SOFU1, CLDND1, GTF2A2, RCAN1, OR2W1, IRAK2, SUN5, SMIM18, GTSF1, ZNG1F, MS4A5,
POLE4, TNFRSF14, OR9K2, NCEH1, BBOX1, SWI5, RPS14, SCRT2, ARL6IP5, TMEM203, MID2, OR7A17, FAM13C, CRB1, DSG1, KRTAP13-3, CDH13, RASL10A, ENKD1, CCDC60, SLC9A4, KHDC1L, PRKCQ, RBM25, SENP7,
PRR18, PGLYRP1, CDHR2, DKK4, FILIP1L, S100A2, ARPP19, CTXN1, TMEM160, TES, ALPK3, SPATA9, SYNGR2, CIMIP2B, CLEC11A, GHSR, S100A14, CBLN2, ATF7IP, AP1M1, LRRC8C-DT, FAM170A, UQCR10, SNTB2, SEL1L2,
ALPP, USP9Y, GABRD, ELMO3, SLC2A10, RNF25, VWA8, DNAJA1, SPINK6, TAF1B, TAS2R41, PPY, SNRPC, TSHB, ERAP1, LRRC20, SLC26A6, GCNT4, CABYR, DNAH5, SESN3, DSTN, MMP19, GPX1, FAM168A,
PZP, KIAA1210, GNRH1, OR4L1, SORBS2, ARHGAP18, AAR2, HSD17B14, CCR6, CD47, SLC13A1, PPP6R2, SVOPL, GINS3, PCDHGA1, TRAP1, KCNE4, CSMD3, CHRNG, ATAD5, ZNF12, OSER1, DIS3L, DUSP10, ERH,
GTF2H3, EIF2B1, CDH19, KRT14, ELP3, FHL2, ALPK2, FBXW9, TGM4, GJB1, CAMK1G, HAUS5, MYO5C, TMT1B, BCL2L15, MYO3A, HKDC1, DNALI1, LRRC24, COX6B1, EIF4A3, SEMA3C, SLC25A24, ELAC2, RBL2,
CCNO, DHRS7, BPIFA2, IER3, SELENOT, SERPINB1, GPC5, RBP4, NDUFS8, STIL, YTHDC1, PRAF2, MS4A6A, CTPS2, SLC5A6, CD320, LLPH, CXXC1, HVCN1, ECI1, ANAPC15, ANGPTL3, ABCC2, CCDC70, KRT6C,
TOR1B, SLC43A1, SPEG, SUSD3, HEY2, SFPQ, RD3L, SYT5, NIPSNAP3A, SMPX, MCM7, TAL1, GCNT3, OR10C1, POT1, P3H2, SYT8, EDN3, CACNA1F, TASL, DCUN1D1, AKT2, ANGPTL7, SUPT20H, HNF4G,
DNAH8, PRSS54, DNAJC7, FAM131C, TMEM92, ANKRD37, JCAD, ORM2, SVOP, DUSP12, GPX2, IL12RB2, SERTM2, PRELID1, TCAIM, ZNF23, BRSK1, RPS19BP1, FAM110A, BPIFB1, ZBED3, TRIM13, ZNHIT3, POMP, CNTN6,
SERPINB11, PLCB1, C1QTNF5, RAPSN, SYNPO, HSD17B1, CIMAP3, ASF1A, CUBN, CERS1, LDHA, SGK3, RNPS1, EFCAB5, CNTF, CFH, PDHA2, SLC34A1, SGK1, VTN, TTF2, IL4, LRRC26, TRHR, PPP1R3A,
LAD1, KEL, OR8K1, CCL8, INTU, SNRPN, SLTM, SERPINF1, TGM3, HYAL3, CHTOP, MYH15, ITGAX, SLC11A1, SLITRK1, SMOX, GABRP, ARFGAP1, SAMD15, ACCSL, UPK3B, CCDC81, BAZ1A, SEC14L3, PALMD,
ARRDC5, CCDC8, CYP21A2, ADRA2C, OR7G1, GPR149, ADORA3, TMIGD3, RBBP6, PPID, GRM5, KISS1, TRIM60, AKR1E2, NMI, SPATS2, TMPRSS7, FGD5, THNSL1, APH1A, GNAT2, CASP1, ERICH4, FBXO21, KLK4,
CSPG4, FRAS1, PCDHB16, KRTAP5-2, GUCA2B, TRIM33, OR6X1, SIRPB1, STYX, MPLKIP, NAA15, COL20A1, UBQLN2, CD1D, GUCY1A1, OR7G3, SH3RF1, DMTN, MOBP, AGTR1, ZSCAN2, ATP7B, PLAC9, CYB5R5, NDRG4,
MIURF, PRPSAP1, ARF4, HS3ST1, FMN2, MAGEB5, TNFSF18, TMEM128, PLAC1, FAM120C, APOC2, CLASP1, ITIH6, SPRED2, SDHD, TXNDC12, TIAM2, AMT, GML, NPR2, OR51E2, OR51C1, NDUFB1, CYB5R4, LGI1,
RTL8C, DRC5, C1R, RIMS3, POLR2F, MLF1, DHRS4L2, CAB39L, SETDB2, TIGD2, TBX21, CCDC17, NBR1, BRCA1, IFT70B, PXMP2, DKK2, TBP, ZNF830, CCT6B, OR4D6, NKAIN4, ZNF536, SAXO6, RORA,
CARD6, TMTC4, RASSF10, BCL6B, WSCD2, AGBL1, IL12RB1, SH2D1B, PDE2A, APOD, LEF1, C8G, SPCS3, LCP2, GLIPR1L2, WDR49, SLC4A10, ARPC1B, OR51M1, MMP14, SNRPA1, EMC10, GARIN5A, XIRP1, RAB19,
DAO, E4F1, DCX, MS4A8, DUSP28, KIAA2012, TCEANC, KLK13, RFLNA, SPATA46, OXCT2, LPIN3, GASK1B, VPS33B, NUP160, PMEL, HLA-DOB, SPIRE2, LAMP2, CSTB, ERMAP, TH, IL22RA2, RNF138, HNRNPM,
DCP1B, UBE2E1, HPS3, GSK3A, ZFP90, UNC13C, MYCL, TXNDC8, COMMD10, ATAD1, B3GNT5, ISOC2, CCR9, ALAS2, SLC45A3, ZMAT1, KRTAP27-1, PNPT1, ZG16, TMEM8B, ISY1-RAB43, TMEM212, EFCAB9, TOMM40L, SMPDL3B,
LCE5A, RPL18A, C1QTNF3, MEF2D, SLC29A2, SFRP4, BCL2L1, SAXO1, BUB3, ZG16B, SPTBN2, TRPV3, CCHCR1, HDAC6, PTN, PRICKLE3, GJA10, SPATS1, PAQR7, ANKRD31, FTH1, FBLL1, COL4A6, NOXRED1, SOX6,
HSPB3, TM2D3, PABIR3, UTS2, PCDHGA12, FGFBP1, OR4A47, GALP, SMOC1, PREX2, N4BP2, SRC, OR6F1, TAS2R10, BEX2, CCDC184, UNCX, SMIM8, MRPL32, DCT, ZFHX4, SGF29, LGSN, DAPK1, FCMR,
PGLYRP2, GTF2H4, MNAT1, CCN6, AFM, SLC25A11, IFNG, SLC6A20, MBD4, CHD9NB, EDC4, OR51S1, ATP6V0E2, JAGN1, FAM187A, OR2AJ1, PARP6, MAGEB2, PNLIPRP1, HSPE1, XAB2, CRNN, ADAM28, NOCT, UCN3,
FAIM2, HLA-DOA, RSL1D1, OR4C45, CAVIN2, EIF3F, SLC6A2, DPAGT1, PITX2, ZKSCAN4, KRT24, RIPOR1, FAM117A, TCF19, MS4A12, KPNA2, SPART, HTR3B, OR2L8, LGALS4, TP53RK, CLTA, CYP1A2, CCDC196, IFT43,
VPREB3, BCAS1, NXPE2, MCHR1, OR8B3, ROBO4, AKAP14, HEATR4, PHEX, ASB4, GPATCH2L, DNAJB8, CD151, LY96, SDHAF1, GGA1, HMGB4, UBXN4, ST3GAL3, MYNN, LZTS1, TAAR5, FHIT, OR3A1, CRISPLD1,
B4GALT4, POLK, ADGRL2, SHKBP1, KCNE1, DPH5, FRRS1, SMIM44, FAM111A, ZNF606, AZGP1, RHAG, RBM28, DGKE, ATG4A, SOX15, CENPF, SERPINA1, TSPOAP1, IL36B, SNAPC5, OR6B1, MANSC4, MTLN, CD24,
CCDC192, SCARA3, MTM1, SCRG1, CCDC187, LGALS8, NAV2, OR56B1, GCM1, FYB1, ALKBH8, AGR3, ESS2, ENPP7, EMC6, PARD3, PRDM10, ANKRD61, ARHGAP11A, TRIM10, KCNK15, ACRV1, CNOT3, PABPC3, TMEM240,
GPATCH2, TMPRSS15, GUCY2F, TAS2R13, GYS2, KCTD4, GSDMA, MPEG1, MPZL2, RANBP3L, AKAP3, MTMR2, XKR9, DNAJB7, AKIRIN2, UNC13B, AGMO, NCOA3, CPB1, ACACB, EIF4EBP1, EVI2A, CNNM2, FFAR4, HOXA10,
AMELX, KAT2A, PCDHA11, DNHD1, EGFR, USP21, TPCN1, ATP11B, DNAJC22, CDH11, LAMC3, IQCJ, CXADR, ABCB1, ACTA2, RREB1, TXNL1, WDR7, ABO, CCDC146, OR2AP1, ACTMAP, DCSTAMP, DIO2, INMT,
DSC3, TMEM175, GAK, PATJ, NADK2, CCR7, PLAU, GLMP, OR13D1, DYNLT1, INHBE, ART4, ERLIN2, KTI12, RLN1, ERG, MS4A1, RLBP1, CAPN3, CHGB, APCS, TNFRSF1B, BIRC6, TNFSF4, LACTBL1,
TIRAP, SPRY1, CD8A, TRIM5, RABGGTB, SPMAP1, SELENOP, SPINK7, RNF213, OR1R1, UGT1A3, SIMC1, SPPL2A, PRSS37, ACY1, LZTS2, CXCL12, SLCO1B1, PDE7B, KLK14, NPS, FATE1, SACS, TMEM215, MTO1,
OR4F15, ECM2, DNAH7, ELOVL5, GABRR2, KRT85, PARS2, ZC3H12D, LRGUK, DHCR7, FMO4, ITLN1, RNF17, SLC2A12, CAPN8, BDH2, MUSK, GSPT2, SYVN1, ENPP2, HOATZ, DTD1, CBY3, ZKSCAN1, FGL2,
PKIG, IGFBP1, LSM2, GRB7, CFAP141, DDIT4L, SCUBE1, CALHM6, KLHL24, LAMA2, OR2V1, TIMM21, OMD, IAPP, HEPACAM2, VPS50, CRLS1, GSDMD, LRRC19, IL20, LYG1, IZUMO4, MOB3A, TCAF2, ADGRL4,
TEX28, CPB2, ZMYND19, PSMC3IP, MRC1, POPDC1, HSH2D, JAKMIP1, FAM177A1, RAB4A-AS1, GHRHR, FPGT-TNNI3K, IL12A, AOX1, LECT2, HECA, LEPROTL1, KRT2, RAVER2, GRIN3B, PAX2, ADCY6, TEDC2, VPS4A, SMIM10L1,
DPM3, IL23R, ZMYND8, OR5P3, FAIM, POGLUT3, DPEP2NB, BIRC7, EPOR, GORASP1, TTC21A, RRN3, SLCO2B1, TNFRSF19, H3C13, IMPG1, DTWD2, NUDT16, EVA1B, KRTAP3-1, SLIT3, GSG1, MTRFR, PJA1, IFNB1,
CSRP1, AP1S3, NYAP2, SLCO1C1, CARMIL2, CNGA3, OR51E1, HSF4, PDCD4, MAP2K6, RNF144B, RCCD1, ZFP37, LDHC, PALM, EEIG1, THEM5, KRTAP1-4, PCDHGB1, RAPGEF1, CACNA2D4, BHLHA9, FBXO15, PDGFA, HSPB1,
ZNF48, SEPTIN1, ART5, PCDH8, STK36, SLC5A8, SLC2A7, DALRD3, B4GALT7, RDH12, SLC25A18, FGFR1, MPDU1, WHAMM, CCDC107, SCEL, RHOG, LMAN1L, PRRC1, MYO1E, SYCN, ZNF260, FAM114A1, SYT10, TPRA1,
ARHGAP42, CST8, RAB5C, SPHKAP, PLEKHA3, SMIM12, AQP9, CTSE, NSUN6, TGFB1I1, MROH7, URM1, YTHDF1, MFGE8, PATE1, FETUB, NPDC1, NR0B1, PPP1R9B, CORO1C, ABRAXAS2, FAM167A, TTYH2, PCLO, OR1F1,
TRIT1, URI1, MYLIP, MGST1, GPD1, SLC27A6, SDHAF4, LRRC71, PSMA3, GLO1, MAB21L1, LMCD1, ADGRG5, SPDYE21, SOCS6, SMIM10L2B, GUF1, RAG1, IFTAP, ZCCHC4, USP32, MDK, LRRFIP2, DPPA2, MT3,
ARHGAP10, PAF1, SMPD4, TULP2, SCN2B, CLEC6A, ZBTB7A, ADGRE1, NDUFS6, MRPL36, RIBC1, SMC1A, PTBP2, ZFTRAF1, RAB33A, AMACR, SLC25A15, TAAR1, TNFRSF8, TACR3, TAS2R42, ANKS6, B4GALNT1, CALML3, POLR1E,
DAB2, TRAPPC2L, TMEM74, ADCY8, G6PC2, RSPH14, CCR2, PPT2, ARFGEF3, FRMPD2, NOLC1, LPAR6, PRSS57, EZH2, SEPTIN14, ZNF346, DCAF4L2, SYPL1, SGCA, GNAT3, AIF1L, TNFAIP8L2-SCNM1, TOLLIP, MPHOSPH9, SLITRK2,
PROCA1, HOXB8, TMEM40, CNPY2, CXCL3, PLA2G5, BTN3A3, CD163, LRRC51, UGT1A6, SOSTDC1, UBE2C, SYCP2L, DUOXA1, OSBPL11, ETV3, CATSPERH, MACC1, MPG, MMRN1, AQP12B, BNIP1, DUSP22, GOPC, RPS15,
BDH1, SOS1, SLC5A11, PNLDC1, GALNTL5, SRRM3, ENPEP, DHX16, MMP1, OSBPL7, PLAGL1, CRNKL1, CFAP61, ING4, FAM81B, SERPINA2, SLC9A2, OTOG, CACTIN, CNOT11, DHDDS, NDUFA5, ASB15, ERMARD, DYNLT2,
CSTL1, DGLUCY, IP6K2, CA8, SNX11, PSME2, PEBP1, ENTHD1, SPECC1L, SLC38A9, NOC2L, ANKFY1, RFTN2, TCEAL8, TCTN2, LY6G5C, FABP6, GBP2, HIGD1B, OR9Q2, ABHD14A, OGN, ABHD14B, APOBR, RDH14,
HADHB, DRC2, PLCZ1, CORO1A, UNC5C, ARHGEF37, COMMD9, LRRC69, C1QTNF2, APOL6, IKZF3, MED29, SLC22A8, SPO11, CHAMP1, TANK, CMTM2, UCP1, CERS6, RPS28, NDUFA7, CMSS1, ABCA13, OSGIN2, ZRANB3,
TMEM87A, PCDHB13, PMFBP1, KCNQ2, SHISA7, TAS2R4, RMC1, NDUFV1, MYBBP1A, DUOX1, STX7, SYT12, TDO2, MAPKAP1, FSTL4, APEX2, NCBP3, SRP68, UGT2A2, GCHFR, LRIT1, ADAMTSL2, MOGAT1, NDC1, GNGT2,
SETX, ZNF496, MITF, PCDHB15, STYXL2, SHANK2, FAM180A, UMPS, PBK, CCM2, CCDC167, SDHB, SLC25A44, MFN1, HSD17B4, EXOC6, TRIM61, DEF8, ZNF703, ATRAID, ZNF383, LYZ, EXOC3L4, OR52M1, WNT16,
CRYAB, EFCAB10, USF1, OR12D3, SH3GL2, IDI2, LUM, CHST4, ACER1, SELENOM, EPB41L1, FANCI, GPR55, COLQ, EVA1C, SLC30A3, AMN, ADGB, DUSP9, CKMT1B, OTC, RBP1, CEP41, PGC, CLNK,
WNT8B, COX4I2, BMP5, CSF1R, FER1L5, DOCK11, ANKRD33, WDR91, WDR4, NOP16, NLRC4, FAM13A, S100A3, CD163L1, IGSF23, CFAP58, RECK, ECRG4, SERPINF2, MLH1, EPM2AIP1, FGF7, KRT23, LRRK2, CAND2,
DYRK1B, GABRG2, HTRA1, OR2A12, OR5M1, SLC1A5, LRIG3, FMO3, TBCB, CYB5R1, CAPSL, TGFA, NTMT2, OCIAD2, H2BC4, ST8SIA2, SMDT1, NAGA, LOC390937, PHETA2, GPR63, GNAS, LIME1, UBE2Q2, PROC,
TIMM8B, ACVR1C, ZNF569, PDK2, FEM1C, OR10J5, PALS2, CDKN2C, COASY, LRRTM4, CNGA4, HIGD2A, NDP, CTSH, AKAP5, PIP5KL1, CHRM3, DISP3, LIPT2, ALDH3B2, IGSF8, PGRMC1, OR52N4, SLC6A12, DDX41,
ACOT9, F12, CCDC33, PAM16, OVGP1, AQP6, CFHR1, TREX2, RAET1E, TECPR1, NSD3, TPD52L1, MEGF8, CLIP4, CLDN16, PGP, SLC35E2B, GCC2, FGFR4, OR52P1, COG2, HOXC5, CALCRL, CPEB4, PDCL3,
KLHL38, CDKN2AIP, OR6K3, STAC2, OR14J1, PEF1, GPS2, KLF6, FNDC5, SLC36A2, TMEM14C, MRO, TPRG1, CCDC87, CCS, RAD51C, NWD1, TLCD3B, IQCF3, DNAJC14, BCL2L14, PRIM1, ST18, TAGLN, CMTM6,
MGAM, CYYR1, LARP6, HPS1, LRPPRC, KRT73, SMLR1, MSANTD4, FAM50A, CIROP, SPAG1, CX3CR1, CLVS1, BATF3, UBE2L5, CLEC12A, TDRD12, CAPNS1, ABCC12, PDE4D, CKS2, CCR5, PAMR1, TNIP3, IMPA1,
METTL21C, ITGA7, PTPRE, TMEM69, PIAS3, ABRA, IFNK, EFNA2, HDGFL2, TCOF1, GABRR1, MS4A4E, SLC7A13, STON1-GTF2A1L, PSMB8, UNC93A, MDFIC2, NECTIN3, ADAMTS6, NHLRC1, ST3GAL6, SHFL, TMEM182, TRPC4, CBARP,
RNASET2, TAF5, ARHGEF26, FOCAD, SOX10, KYAT3, CTRB1, HEATR6, MAP4K3, TMEM74B, KIF21B, PRKAB2, SIX6, EMP3, TNP1, CFAP44, CDK20, TRIM50, EPHX4, HOXB2, AMBN, TXNRD1, UQCRQ, GDF9, KIF20B,
SRGN, PRPS1L1, BEND7, DNAJC10, CENPK, PPWD1, MESP1, KLHL34, GALNT6, BAAT, ECI2, TMUB1, CCL27, GPR87, MAP1S, BBS2, BIN3, HECTD3, ACOX3, AARS1, SELENON, MIA, TNFRSF1A, CDHR3, RIMBP2,
NXPH2, NDUFAB1, MOGAT2, TJP3, LOC112694756, CLRN3, KRTAP4-1, AGTRAP, CNN2, LGI4, PIKFYVE, MTHFSD, COPA, ZBP1, TSHZ3, AQR, NUMBL, JPT2, RASGRP1, TBC1D8B, MED27, HID1, DPP3, NECTIN4, STAB1,
SHCBP1, PRELID3A, POFUT4, FGF1, FAAP24, NLRP14, ABCA7, NR1D1, SPATA16, ZNF462, MSGN1, ADAM21, KASH5, MGA, GNG3, GRPEL1, MSL3B, DFFA, VSIG2, TMEM151B, GFM1, STX8, HBA2, PKNOX1, CDC42EP1,
CTLA4, PAGR1, CREB3L3, CD109, ICAM2, DHRS9, KCNN3, TSPAN5, MIIP, DUSP14, SLC4A3, ABCA12, ADGRF1, SCN10A, ETV4, WDR24, APOBEC4, SAMD14, P2RY13, POLH, XPO5, ABHD11, PAX1, SLC7A11, LARS1,
ALDH4A1, FASN, C1QTNF7, LCN6, OPRL1, LRATD2, SORBS3, SOX30, MRPL18, DEFB115, PDE5A, OR2A25, TCHH, TEX22, TF, OR4C3, CDCP2, MBD3L5, RASA4B, UGT3A2, EPCIP, CUL2, ATP12A, NSUN5, ETV1,
CSF2, TNMD, HYAL4, CYP26A1, NUBPL, FKBP14, TMEM209, NRAS, RIT2, SPATA21, SPATA31H1, PROP1, MSH3, DHFR, TSNAX-DT, IFNAR2, REST, PROZ, DCTN3, POLDIP2, VMA12, NDUFB4, RAD18, ITIH2, DCBLD1,
RPF1, DCAF8, CMKLR1, PLSCR1, SLC24A1, UCP3, TBX19, GABARAPL1, HP1BP3, CA1, NLRP3, IDH3B, GPR61, HAS3, ACE2, GALR2, AADACL3, FNDC7, BSDC1, PDGFC, FXYD2, MBOAT2, THOC3, COPE, ENTPD8,
BTBD19, GCM2, FDFT1, CCDC150, ADAD1, MLLT11, PTAFR, ZMPSTE24, CHRND, BGLAP, FER1L6, LSM4, ABCB5, MRPL1, COPS4, IFT122, SPTA1, MCM8, TRMT6, SMG9, MDM4, NR2C2AP, SHC1, EDRF1, PAX6,
NAALADL1, DOK3, RHOT1, TAS2R39, PLEKHB2, RPL23A, ROPN1, NOBOX, KLK11, OR9A4, SPINT4, SAMD13, STK35, KCNIP3, AHCYL2, HSF2, NR2E3, SH2D2A, GAS2L2, TM9SF4, SMARCAD1, L1TD1, CST3, CLDN17, TMOD4,
OXA1L, SLC9A7, CIMIP2A, MRPS27, PTCD2, TRAF3IP2, MORC2, PPIF, YIF1B, ARHGEF12, UPB1, PLK4, SERPINB13, RPL22L1, MAP3K14, FBXL13, ARMC10, GABRA3, KRT27, INSC, ANXA9, SLC6A9, CCR1, CIMIP3, UCHL3,
RINT1, MYD88, ETS1, TBCCD1, DNAJB11, RFPL4AL1, CENPI, PPP1R35, TMEM87B, TMEM86A, EIF4G3, NAB2, ATP10D, ADAMDEC1, CDH9, VEPH1, TMPRSS11A, MYPN, MOCOS, MCM9, OR52N2, RPL6, ITGB6, IFRD2, MRPL37,
LMF1, SCO2, GNA15, CDC37L1, TMC1, OR56B4, CYP4B1, SEH1L, OR2T1, HSD17B10, TRIM14, DRP2, MNDA, LCN9, CD180, OIT3, DMRT1, MYL3, EIF4A2, KIT, GAS7, GPR82, SH2B3, DIS3L2, NSMCE4A,
APOF, COX19, GMPPB, ANXA8L1, OR8D2, APCDD1, NDOR1, PCNT, PET100, NME2, ASTN1, SPMAP2, KLC1, TKTL1, OR4S2, ATXN1L, LHFPL5, TFF2, CHD1, SDR42E2, PRLR, ACTL6A, RSPH3, RPL3L, KANK1,
STRIT1, CROCC2, XCL1, SERPINA5, DDX28, PCDHB2, PSMA2, VPREB1, PCDHAC2, PIK3CG, TRPT1, NUDT22, VSIG10, MRAP2, TFEB, CMA1, LYRM2, P2RY12, POC5, GSTM1, TMEM225, CYCS, CD84, MFHAS1, HDAC4,
PSMF1, TEC, LEAP2, SLC49A4, ZNF276, RAPGEF5, SPMAP2L, SNX15, GALNT12, MYCBPAP, CEP162, PTDSS2, GP9, CDHR4, RNF139, RANGRF, RPS9, YWHAE, RGS14, TM7SF3, MED21, OTX2, MAPRE3, NXF2, VWC2L,
WIPI2, PSMD10, ZIK1, GDAP2, WDR3, MYOZ3, ST8SIA6, FGB, PRSS55, ZFYVE19, TECTA, HEPH, SMIM22, NTM, APOBEC2, PGPEP1L, PLS3, NDUFA2, AP1M2, KIFC1, PHLDB3, ODAPH, GDPD3, OGT, OR4D11,
KCNK13, TBX20, CEBPD, PABPC4L, SLC10A1, NUPR1, GRK6, UBE4A, ACTL7A, POLR1F, CHST11, KLK8, MSANTD3-TMEFF1, PDE6A, XKR7, NPC2, ISCA2, VGLL3, F13A1, TEK, VMO1, GRIA4, FOXJ3, SPOCK2, OLIG3,
FNIP1, MRPL41, OPLAH, HEPACAM, OLFM3, RASSF9, SAXO4, SWSAP1, ALMS1, TNP2, GLRX5, TEX35, PCGF1, MYH1, MUCL3, MUC15, USP7, OR6C74, LANCL2, TXNDC15, JDP2, AACS, TBX22, AMIGO1, ST6GALNAC5,
SLC36A3, ACKR4, SERPINA9, MED30, GRAMD2B, OR4D2, HTR2B, PGBD5, CELF6, FRMPD4, DRG2, NCAN, OSR2, ABCB8, PRRT1, BMX, ANKAR, SLAMF1, SGCE, RTL1, SCARF2, TRIB1, CEP19, PIGX, OTOL1,
NPRL2, SMIM43, BPIFB4, PDCD1LG2, MRPS10, VLDLR, CYFIP1, THEM4, RPTOR, MAP7D3, MMP7, RNF150, PIAS1, GPR68, PLEKHA8, SPG11, SMYD4, CLCNKA, POLR1A, GALNT17, MYRIP, GINS1, DNASE1L2, CENPE, ADAMTS12,
BBIP1, FSTL1, MYO1A, TFF3, FUT9, SPRR4, TMEM253, GAMT, LRRC74A, ANGEL1, MDC1, NGLY1, IL17F, CPHXL, SMCO2, HOXD12, HNF1A, IDO2, CAB39, MMD, DDX56, IL3, GHRH, USH1C, GATA6,
OR51L1, DDX18, OR8I2, CYP4F2, CPQ, NEDD4L, CACNG1, TCP10L, NDUFAF6, FANCD2OS, ARMH4, HINT3, SERPINB12, TRIM52, USP18, PEX11B, TLR3, CHPT1, CNGB1, ACO2, KCNAB3, OTUD5, BRI3BP, FRG2C, HSD3B7,
RBMS2, SCAMP5, OR5B21, SIGLEC9, NOTCH2, ZNF510, IFITM10, APOM, FRMD3, UXT, LMNB2, KIF14, HOXB4, OR6K6, ASB6, HMX2, SEC31B, TXNIP, ANKRD2, SPPL3, RNF167, MOCS1, OR56B2, NMUR2, OR52E2,
SLC25A4, PHOX2B, TOPORS, PARK7, PPIC, VHL, RBM15, RRH, RAX, DSG4, PSMG4, SPRR3, ASCC3, SPACA9, WDR89, CD177, TAS2R46, FAM120B, SLC4A8, SF3B3, BAHD1, STK31, MAPK1, PCDHGA4, ATP4A
